Typhus
Homo sapiens, Enrichr library Rare Diseases GeneRIF ARCHS4 Predictions

Set type: genes associated with a disease
Resource: https://www.ncbi.nlm.nih.gov/gene/about-generif

Genes (200):
ACOD1, ACSL1, ADA2, ADGRE2, ADORA2A, ADPRH, AMPD3, AOAH, APOL2, APOL3, AQP9, ARHGAP31, B4GALT5, BATF2, BCL2A1, BCL3, C3AR1, C5AR1, CASP1, CASP4, CASP5, CCL3, CCL3L1, CCL3L3, CCR1,
CCR5, CCRL2, CD163, CD274, CD4, CD40, CD53, CD68, CD80, CD83, CD86, CEBPB, CLCF1, CLEC4E, CLEC5A, CMPK2, COXFA4L3, CREG1, CTSB, CTSL, CTSS, CTSZ, CXCL16, CXCL3, CXCL8,
CYBB, CYTH4, DDX60L, DHX58, DRAM1, DSE, DUSP5, EHD1, ELF4, EMILIN2, EMP3, EPSTI1, FCER1G, FCGRT, FFAR3, FLVCR2, FTL, GBP1, GBP2, GPR132, GPR84, GRAMD1A, GRN, HCAR2, HCK,
HELZ2, ICAM1, IER3, IFI30, IFI35, IFIH1, IFIT2, IFIT3, IFNGR2, IL10, IL10RA, IL15RA, IL1B, IL1RN, IL27, IL6, IRAK2, IRF1, IRF5, ISG20, ITGAX, KMO, LACTB, LAP3, LAPTM5,
LCP2, LILRA3, LILRA6, LILRB1, LILRB2, LILRB3, LILRB4, LILRB5, LITAF, LY96, LYN, MAN2B1, MAPKAPK2, METRNL, MGAT1, MMP19, MMP9, MOB3C, MSC, MX2, N4BP1, NAMPT, NCF2, NEURL3, NFKB1,
NFKB2, NFKBIE, NINJ1, NIPAL4, NOD2, NPL, OASL, OSCAR, PARP12, PARP14, PFKFB3, PIK3AP1, PIK3R5, PILRA, PIM3, PLAUR, PLEK, PLEKHO1, PLEKHO2, PPP1R18, PRKCD, PSAP, PSTPIP2, PTGS2, PTPN1,
RAB7B, RELB, RHOG, RIPK1, RNF19B, RSAD2, SAMSN1, SBNO2, SERPINB2, SERPINB8, SIGLEC1, SIGLEC9, SIRPA, SLAMF1, SLAMF7, SLC15A3, SLC2A6, SLC43A2, SOCS1, SOCS3, SOD2, SPHK1, SQOR, SRC, STX11,
TAP1, TFEC, THEMIS2, TICAM1, TLR2, TLR8, TNF, TNFAIP2, TNFAIP8, TNFRSF1B, TNFSF9, TNIP1, TNIP3, TOM1, TRAF1, TRIM25, TRIP10, TYMP, TYROBP, UNC93B1, USP12, VASP, VAV1, ZC3H12A, ZNFX1
